# Glioma

Organism: Homo sapiens
Source: miEAA, miRWalk Diseases mature

microRNAs (27):
hsa-miR-107 hsa-miR-10b-5p hsa-miR-128-3p hsa-miR-136-5p hsa-miR-137-3p hsa-miR-146b-5p hsa-miR-15b-5p hsa-miR-16-1-3p hsa-miR-181a-5p hsa-miR-181b-5p hsa-miR-193a-3p hsa-miR-200b-3p hsa-miR-21-5p hsa-miR-211-5p hsa-miR-218-5p hsa-miR-221-3p hsa-miR-222-3p hsa-miR-26a-5p hsa-miR-26b-5p hsa-miR-296-5p hsa-miR-326 hsa-miR-34a-5p hsa-miR-381-3p hsa-miR-383-5p hsa-miR-451a
hsa-miR-483-5p hsa-miR-524-5p
